transferase activity, transferring one-carbon groups
Gallus gallus, Gene Ontology annotations

Catalysis of the transfer of a one-carbon group from one compound (donor) to another (acceptor).

Identifier: GO:0016741
Parent terms: is a transferase activity
Child terms with annotated genes: methyltransferase activity (164); amidinotransferase activity (2); hydroxymethyl-, formyl- and related transferase activity (8); carboxyl- or carbamoyltransferase activity (2)
Aspect: molecular function
Evidence codes: IEA electronic annotation

Genes annotated directly (1):
- TYMS (thymidylate synthetase): enables, IEA

Further genes annotated to more specific terms (175):
A0A8V0X950, A0A8V0XW22, A0A8V0Z3J2, ALKBH8, AMT, AS3MT, ASH1L, ASMT, ASMTL, ATIC, ATPSCKMT, BCDIN3D, BHMT2, BMT2, CAD, CAMKMT, CARNMT1, CCDC170, CMTR1, CMTR2, COMT, COMTD1, COQ3, COQ5, DEK,
DIMT1, DNMT1, DNMT3A, DNMT3B, DOT1L, DPH5, EEF1AKMT1, EEF2KMT, EHMT1, EMG1, ETFBKMT, EZH1, EZH2, FAM173A, FBXO11, FDXACB1, FTCD, FTSJ1, FTSJ3, GAMT, GART, GARTL, GATM, GNMT, HEMK1,
HENMT1, HNMT, HPD, ICMT, JARID2, KMT2A, KMT2C, KMT2D, KMT5A, KMT5B, LCMT1, LCMT2, LOC107050768, LOC419074, LOC424014, LOC427595, LOC431092, LOC771456, LRTOMT, MECOM, METTL10, METTL11B, METTL13, METTL14, METTL15,
METTL16, METTL18, METTL21A, METTL21C, METTL21EP, METTL22, METTL23, METTL25B, METTL2B, METTL3, METTL4, METTL5, METTL6, METTL7A, METTL8, METTL9, MGMT, MRM1, MRM2, MRM3, MTFMT, MTR, N6AMT1, NDUFAF5, NDUFAF7,
NOP2, NSD1, NSUN2, NSUN3, NSUN4, NSUN5, NSUN6, NSUN7, NTMT1, OTC, PCIF1, PCMT1, PCMT1L, PCMTD1, PEMT, PNMT, PRDM13, PRDM16, PRDM2, PRDM6, PRDM8, PRMT1, PRMT3, PRMT5, PRMT7,
PRMT9, RNMT, SARDH, SETBP1, SETD1A, SETD2, SETD3, SETD4, SETD5, SETD6, SETD7, SETDB1, SETDB2, SETMAR, SHMT1, SMYD1, SMYD2, SMYD3, SMYD4, SMYD5, SPOUT1, SUV39H2, TARBP1, TFB1M, TFB2M,
TGS1, THUMPD2, THUMPD3, TP53BP1, TRDMT1, TRMT10A, TRMT10B, TRMT10C, TRMT11, TRMT13, TRMT1L, TRMT2A, TRMT2B, TRMT44, TRMT5, TRMT61A, TRMT61B, TRMT9B, TSLIG3B, TYW3, VCPKMT, WBSCR22, WHSC1, WHSC1L1, ZCCHC4
